# RPI002 004205

Organism: Homo sapiens
Source: miEAA, NPInter mature

microRNAs (17):
hsa-miR-495-3p, hsa-miR-30b-3p, hsa-miR-92a-1-5p, hsa-miR-367-3p, hsa-miR-217-5p, hsa-miR-30e-3p, hsa-miR-489-3p, hsa-miR-145-3p, hsa-miR-129-5p, hsa-miR-5688, hsa-miR-433-3p, hsa-miR-379-3p, hsa-miR-92b-3p, hsa-miR-363-5p, hsa-miR-382-5p, hsa-miR-30d-3p, hsa-miR-25-3p
